# negative regulation of ERK1 and ERK2 cascade

Organism: Gallus gallus
Source: Gene Ontology annotations
Aspect: biological process
Evidence codes: IBA biological aspect of ancestor; IEA electronic annotation; ISS sequence or structural similarity

Any process that stops, prevents, or reduces the frequency, rate or extent of signal transduction mediated by the ERK1 and ERK2 cascade.

Genes annotated directly (2):
- FLCN (folliculin): involved in, ISS
- DUSP4 (dual specificity phosphatase 4): involved in, IEA; ISS

Genes annotated directly: involved in, IEA (19):
- MISO1 (mitochondrial inner membrane subdomain organizer 1)
- TLR4 (toll like receptor 4)
- EPHA4 (EPH receptor A4)
- EPHB2 (EPH receptor B2)
- EZR (ezrin)
- DUSP26 (dual specificity phosphatase 26)
- PTPRR (protein tyrosine phosphatase, receptor type R)
- ADIPOQ (adiponectin, C1Q and collagen domain containing)
- GPER1 (G protein-coupled estrogen receptor 1)
- SEMA6A (semaphorin 6A)
- DUSP10 (dual specificity phosphatase 10)
- DAB2IP (DAB2 interacting protein)
- DLG1 (discs large MAGUK scaffold protein 1)
- SLC9A3R1 (SLC9A3 regulator 1)
- PTPRC (protein tyrosine phosphatase, receptor type C)
- A0A8V0Y811
- A0A8V0ZCF9
- DUSP29 (dual specificity phosphatase 29)
- ITGB1BP1 (integrin subunit beta 1 binding protein 1)

Genes annotated directly: involved in, IBA (5):
- DUSP3 (dual specificity phosphatase 3)
- PTPN2 (protein tyrosine phosphatase non-receptor type 2)
- SPRY1 (sprouty RTK signaling antagonist 1)
- SPRY3 (sprouty RTK signaling antagonist 3)
- SPRY4 (sprouty RTK signaling antagonist 4)

Genes annotated directly: involved in, IBA; IEA (4):
TNIP1, SPRY2, SPRED1, PTPN1

Identifier: GO:0070373
Synonyms: down regulation of ERK1 and ERK2 cascade; down-regulation of ERK1 and ERK2 cascade; downregulation of ERK1 and ERK2 cascade; negative regulation of ERK1 and ERK2 signaling pathway; negative regulation of ERK1 and ERK2 signalling pathway; negative regulation of ERK1/2 cascade
Parent terms: is a negative regulation of MAPK cascade; is a regulation of ERK1 and ERK2 cascade
Regulates: negatively regulates ERK1 and ERK2 cascade
